Organism: Homo sapiens
Source: Harmonizome dataset BioGPS Human Cell Type and Tissue Gene Expression Profiles
Set type: cell type or tissue
Association: gene-cell type or tissue associations by differential expression of gene across cell types and tissues
Measurement: gene expression by microarray

High expression (774):
ITGA11, FILIP1L, RAP2C, WT1, MACF1, PTGFR, GPR161, ISLR, EDNRA, OSR2, REV3L, RERG, KLHL13, PAWR, HOXD10, SPEG, OGN, PDZRN3, CNN1, ASPN, STON1, RERGL, TXLNA, HAND2-AS1, RSF1,
SYNPO2, PKD2, ZNF516, KCNMB1, SFRP4, TGFB1I1, TBL1X, KCNK6, PTGER3, MRGPRF, LIMS2, EMX2, COL4A5, CHRDL2, CALD1, PLN, AOPEP, DTWD1, COL4A6, HOXA11, DENND2B, SLC18A2, HOXA10, OLFML1, PPP1R12B,
SMTN, PAEP, MEIS2, MEIS1, LPP, TMEM106A, BAG2, MSRB3, IGF1, HOXD9, SFRP1, KCNMA1, RPS6KA5, RAB11FIP2, YTHDF3, BOC, MITF, RAMP1, DUSP15, EBF1, SSPN, GRIN3A, ZEB1, RASL12, MYH11,
STRN3, NME9, PPP1R12A, AWAT2, TRPC1, C1QTNF2, NR2F2, COL14A1, TLE1, ZBTB38, PBX1, DCHS1, ACTRT1, EPS8, LUM, RPL23AP32, SLK, ZNF12, PRSS33, SMOC2, CATSPERT, THUMPD1, CADPS2, PALLD, FLNA,
DYM, WNK3, KANK2, FAM199X, TCEAL1, PHF21B, CDH13, RBPJ, PARVA, KLF9, ATP2B4, PPP1CB, TMEM47, ACTG2, AKAP13, CIMAP1A, EMILIN1, ZFP36L1, SMAD1, TBC1D1, RNASEH1, KANK1, VGLL4, TNC, SVIL,
ANKRD10, TMEM106B, SETBP1, DSTN, MYLK, HTR2B, BNC2, ILK, FERMT2, RAI2, PDGFC, SORCS2, CUL5, ZNF292, LAMA4, MED13L, LOC100272216, OR51G1, ZNF438, PDLIM5, SUN1, CALHM2, ESX1, STAG1, TNS2,
CNKSR3, HOXD3, FGFR1, PKD1L1, COL15A1, ELL, TPM1, TCEAL4, ARHGAP1, ESR1, DDAH2, VPS54, CSPG4, CMAHP, DCP1B, IRAG1, MOGAT1, DET1, TPSAB1, GAS1, MORC4, MSX1, VSIG10, NPY1R, MOXD1,
SIRT1, MFAP5, SNCAIP, EMCN, ADGRA2, LAMB2, SCGB1D2, WNT5A, COL21A1, SCGB2A1, TPSB2, TTC28, CPA3, LAYN, LEFTY2, PDGFRB, RAI14, ZNF280D, SCARA3, USP40, PTGIS, TSHZ3, PCOLCE, RUNX1T1, SPEN,
PLAGL1, VPS13B, LINC00479, PGR, SLC22A3, SPART, TCF12, FBXO11, CUX1, ABL1, SEC24B, TMEM131, ELK3, TES, SMAD4, SEMA4C, SKIC3, CCDC78, JMJD1C, TRIOBP, ATXN1, MED23, ZNF213, LOC345051, ARMCX1,
AMIGO2, SOCS2, VPS18, SNX21, DMD, KMT5B, ARID5B, ZYX, SOX17, CHRDL1, RSPRY1, STK26, MED1, CCN1, RPL24, NRIP1, HES4, TBC1D2B, EIF1AX, RBFOX2, PTCHD1, IGF1R, AEBP1, ZFYVE16, LHFPL6,
ZNF282, MFGE8, MYL9, SLC25A2, PRELP, STK38L, ZBTB20, NUDT9, PLEKHA5, APPL1, CALCRL, TAGLN, RBPMS, GOLGA4, IRS1, DLL1, LTBP4, HOXD11, WNT7A, LOC100505650, GULP1, CCDC6, FOXK1, OLFML3, CREBBP,
SNAI2, EOGT, SLC24A3, SRSF11, GREB1, ZFPM2, MSANTD2, COL12A1, BCHE, GABRP, LMCD1, ENPEP, YAP1, MICAL3, ADAMTS5, PLCL1, PDLIM3, PPP1R1C, COL6A1, MXRA5, HPGD, HOXC6, IL6ST, CHD9, ITGAV,
XIST, COL5A1, MCMBP, RPL29, PCNX4, PPP1R14A, FYCO1, KAT6B, GEM, HIVEP1, ISLR2, RTL8A, ISOC1, RHBDD1, MED4, KRTAP6-3, VEZF1, LMOD1, COL6A3, SP3, CD81, TMEM158, WFS1, TOPORS, MEF2A,
GCOM1, PHACTR2, CD151, DENND2A, ZFP30, PTBP2, BMPR1A, EID1, TRIM45, SPIN1, CPQ, NES, AOC3, DIP2C, JAG1, PER3, EEF1AKMT3, GARIN6, MAP4K5, NHLRC2, NUP54, CSGALNACT2, HGSNAT, RERE, ACTN1,
CNOT12, FZD7, MATN2, SPSB2, PRICKLE1, CLIP1, DIXDC1, KCNJ8, MAOB, ACTN4, KCNN3, RIN2, FOXP4, BICDL1, NPIPB3, KCTD3, SPON1, FBLN1, EML1, LINC00312, SOCS5, OBI1, FLNC, CSDC2, ACVR1,
CEP68, PLEKHG2, CCM2L, ENPP1, CD248, SSR3, CACNA1H, IL33, PDLIM7, ZFHX3, AR, FKBP10, TWSG1, RASIP1, SELP, ASB2, VLDLR, CCDC80, CDH11, CSRP1, FZD2, CDC42EP3, GNG12, CRIM1, TRIM47,
LATS2, PALMD, EVC, MFAP4, PAGE4, ABCG2, RCN3, SULF1, POGLUT2, NIBAN1, NR1D2, AKT3, KDSR, FBXL22, COL3A1, TULP3, MOSPD1, TASP1, CNN3, MYO15B, OMD, WDR64, CSAD, LUC7L2, SLMAP,
TCF7L2, EFEMP2, HIKESHI, IGFBP5, ADGRL4, C1QTNF5, RGS5, NBAS, RNF115, RECQL, LUC7L, AGO2, CTNNB1, FNDC3B, MAP4K3, PDLIM4, PIGU, CNFN, RPL8, FAM193A, SLITRK2, ITGA8, PODNL1, C12orf57, ATG2B,
PIK3C2A, KRIT1, TMEM120B, ACKR1, MXRA8, TGS1, FUBP3, KIAA0753, COLEC12, NBL1, DNAJC13, NXN, ADIRF, MCAM, DUSP12, TENT5B, CHST14, GAS6, PLS3, OR52D1, ERICH1, TMEM123, LDB2, FOXO1, CDIN1,
LGALS1, ATN1, XYLT1, NDP, MAST4, GOSR1, PLPP1, TCF4, CBX8, CAVIN1, KCNG1, RNF38, ST13, PLVAP, STARD13, ARHGAP6, THBS3, PCDH18, DNAJC17, ABI3BP, VWF, GOLIM4, ABCB1, KRABD4, ZCCHC12,
CASP7, NAALADL1, LRCH3, DHX29, LAMA3, GASK1B, ATP9B, KCNE4, LEMD3, NEAT1, PTK7, RAB9A, N4BP2L2, C7, SLIT3, RPS18, AMOTL2, ZNF37BP, TWIST1, PIAS3, TSHZ1, DAAM1, FGF2, MPDZ, TIPARP,
CYFIP1, HNMT, ID4, KLHL20, FEM1B, DCUN1D4, PIGG, RRAS, IFT140, PCGF6, VCL, MMP2, MECOM, AP1S2, RPLP1, RO60, BTBD16, GSTM5, ADRA2A, MDK, CLIC4, COL1A1, EIF2AK2, LTBP1, TLE2,
NT5E, MICALL1, NFAT5, TLN1, TNXB, SEPTIN10, MAGED2, PRAMEF12, DICER1, KDR, TGFBR3, RTL9, SH3BGRL, RYK, LTBP3, LONP2, LAMB1, COL4A1, STXBP3, ZNF408, TRMT13, CPA1, ULK1, DNAJB14, SPSB1,
VGLL3, PRUNE2, CRBN, MRPS21, ITGA7, SPOP, TVP23B, RGMA, KCTD12, CXCL12, LEPROT, ITIH5, CD44, MYLIP, VEGFC, IGFBP1, HOXA5, HSPB7, FAP, CLEC11A, ZBED3, FARP2, SALL1, TPM2, COL1A2,
DPT, GLB1L2, NCOR2, TSC22D2, REV1, ANO1, KTN1, TP53INP2, LAMA5, DPYD, HEPH, SAXO6, ACTA2, NELFA, ZFYVE21, HSPG2, HOXB5, SH3PXD2B, MTR, ZNF432, PTPN13, OR1J2, SYNC, AASS, SGCE,
SLIT2, WDR13, CCN2, CAV2, UBE4B, TUBGCP3, DES, SERPINH1, TRPS1, PDGFRA, COL6A2, COL18A1, KIF5B, TASOR2, POSTN, NOTCH2NLA, MIB1, TMED7, JUN, IFI27, RBMS1, POLI, MCHR2, B3GALNT2, MAP3K4,
THBS2, MAF, RAB1A, ADH5, HOXB6, LRRC18, FHL1, ZNF518A, MMP11, IGFBP3, TRAF5, ZC3H14, COL4A2, CTBP2, ANKRD36, RPS16, ZNF140, SLX4, RSBN1, LIFR, ACSL4, MORC3, THBS1, FNDC3A, LIMS1,
TENT5A, SGCB, LAS1L, HDAC4, HSD17B6, IGFBP2, NDN, MED12L, CDH26, PLOD1, COL5A2, METTL25, ZFTA, NCOA2, AHNAK2, CLIC2, TACR2, CC2D2B, NEK7, BAZ2B, EHBP1, FAU, ADGRF5, TMEM204, SPON2,
DEPTOR, ATP10D, FHL2, TMEM43, ZNF148, GSTT2, FAM13B, CREB3L3, CGA, DDR2, NID1, KLHL28, RGS2, NET1, WWTR1, FZD1, UBA2, LOC440792, EPB41L4A-AS1, MANSC1, HSPB1, ZNRF3, HSD17B11, ANGPTL2, ADGRE5,
DGAT2, LUC7L3, TRA2A, ZCCHC24, GATA2, RPL35, PLPP3, CFL2, SYNJ2BP, PNISR, DMXL1, INPP5A, MID1, SLC35E3, TSPAN4, AXL, ACCS, ALDH16A1, ZMYM4, ARAP3, RHOBTB1, PRSS23, CYP1B1, ZEB2, ZBTB16,
VCPKMT, REST, CRTAP, SLC10A3, BDH2, BICC1, UPP2, DAPK3, SNTB2, SDC2, NFE2L2, DLG5, CAV1, FBN1, ARGLU1, CEACAM20, UFL1, SORBS1, CFAP91, ARMCX3, CBLB, RAB34, RYBP, SETD5

Low expression (800):
HMGA1, KRT83, SENP3, TNR, BEST1, UCN, KCNQ1, USP39, MDFI, BAX, SERPINE1, PPIP5K1, CTAGE9, UNC119, PISD, LINC01558, CEMIP2, HROB, PPP5C, GRAP, COA7, DEDD, YIPF1, NUBP2, IL5,
PEX26, COA1, OR52A1, SLC28A1, GLI1, KPNA1, NUDT4, NHERF1, PPFIA3, PRKAG1, HDGF, PLEKHA8P1, BLOC1S1, SNU13, C2orf72, TOMM40, RAB4B, CHCHD7, ZNF224, LRP8, THOP1, GPS1, TUSC2, PLA2G15, MARS1,
TFIP11, MINAR1, PHF7, ZNF253, ILRUN, SIPA1L3, BLTP2, DDX28, MACO1, TAS2R14, TRAPPC10, AANAT, MREG, CYRIB, TCF15, ARHGEF1, BDH1, ZNF33B, AKAP5, SACK1E, RRM2, PREP, BPNT1, NEK2, AMPD3,
CCDC106, CTAG2, RANGAP1, IGH, ABCG4, HAX1, OXCT2, CIAPIN1, TOX, CORO7, CLGN, CLSPN, CES3, VEZT, MTCH2, CHAF1B, MLX, PFDN1, ADIPOR2, TEX11, TRAF3, CYP3A5, SLC35B1, TMEM156, ABCB7,
FAM169A, MAPKAPK5-AS1, SAGE1, ACAP1, FAM66D, NIPAL3, TRIM10, GIT1, MCM4, CXCL2, ROM1, ZNF613, SPTBN2, CTPS2, APBB1IP, CYP11B2, ITGB7, PPEF2, ROS1, COPZ1, TRAPPC14, ATP1A1, LRRN3, SLC29A2, CIAO1,
SIT1, PTRH2, TOX4, TCAP, PIN1P1, COX15, TG, MSL3, RFC2, GSS, SMG5, RBKS, HEATR3, TAF12, SRD5A2, AKIRIN1, CPNE6, KIF20B, UQCR10, TTLL5, HEXA-AS1, VRK1, CD72, SLC2A6, DNAJC28,
NFATC3, CD82, DLGAP2, ERGIC3, MYCN, SULT1A2, ANAPC15, H2AC15, PGK2, CYP2C8, RUNX1, HOOK1, TM4SF20, ADRA1D, ADIPOR1, MOCS3, GATB, NPHP1, ESRRA, SLC24A1, TP53TG5, ABCC8, THAP9, CELF3, MKRN2,
B3GAT3, CDC5L, NPEPL1, PEX10, ATP5MF, MAN2A2, SELPLG, ERCC8, GGTLC2, CXCL3, PLCXD1, IGHA1, IRF4, C10orf95, CNTN6, TP53AIP1, PGGT1B, NUP93, EXOSC1, APBA1, TNMD, PLAAT1, CCNB1, ZMYND8, TP73,
GK, COASY, PIP5K1A, MTTP, HK2, RGS19, KLK1, ERCC6L, BCL2L13, TSHR, TMEM254, MRPL44, NOC4L, FBXW10B, SRR, MED9, CCT8L2, TFAM, AMN, TEX261, LSG1, PTBP3, HUS1, TXN2, HRK,
TNP2, RBX1, ALB, C11ORF48, CD209, TRPC4AP, SPDEF, SIGLEC7, RITA1, BHMT2, LRRC37A4P, C3AR1, FPR2, ANKRD53, CALML3, FURIN, IL27RA, FCHO1, LSM12, ACLY, KIF14, IL17A, WNT2B, RAD54B, FLOT2,
EBP, RAB20, CD86, RCE1, LRRC14, TM7SF2, GSTZ1, NUDT3, C5AR2, RCL1, IL1RN, TRIM58, RABEP1, LRRTM4, NEUROD6, MTRF1, EIF2AK1, DCAF7, SLC66A1, PTTG3P, CRH, ZNF750, RPS6KA4, LIPG, LOC730101,
TRMT9B, THAP1, PDE3B, CNPPD1, DUOX1, ECHDC1, AP5S1, CASQ1, AGFG1, CSK, ARSD, GEMIN7, TESMIN, TRIM62, ADCY8, H2BC3, SLC7A6, TWNK, APH1B, TSFM, SYCP2, DUS1L, ASTN2, GRP, POF1B,
EMG1, ST6GALNAC5, KCNQ1DN, GRAMD1C, USP49, FRS2, FGB, BCL2A1, RASA3, LRRC75B, ZBTB3, ARHGAP4, CTRL, CD1A, GCLM, ARMH3, FGF4, EREG, BUB1, CENPO, HR, PSMD13, MAGOH2P, DRD1, PRIM2,
NEUROD1, HIF1AN, FXR2, PAPOLB, SLC1A6, BRD7P3, ALOX12B, TM9SF4, MIA3, DCAF1, CNPY4, WNT6, STK11, GPR183, PLD1, CCR5, TJP3, RIC8A, CCDC88A, PDCD11, GBX2, EIF4G2, CHRNA5, SNX13, P2RY10,
TPSD1, SOX2, SULT2B1, MAP4K2, PLCH1, CRISP1, KLRC3, NABP1, NPAS1, ARHGEF11, FYB1, SFTPB, NEDD8, NXF3, BRS3, MELK, OSGIN1, XPO7, TFB1M, ATF5, AGTR2, MMP24, PCDHGB6, FAM224A, ATP2C2,
EML2, MGC2889, RIN1, BMP2, ZXDB, KLRC4, CDKAL1, CNOT9, ADRB1, TNFAIP6, CYP7B1, AURKB, HMGB3, SEMA4A, ASB9, GRM7, EDDM3A, GMDS, BAIAP3, RNASEH2A, CD8A, UTS2, SP3P, POU2F2, POLE3,
CFTR, GHRH, CDC14A, HOXD13, GGCX, PIK3CB, TEDAR, TRBV10-2, CXCR6, TCOF1, TYMS, HCN2, ZNF362, PSME3, TEP1, SCAND2P, ATP1A3, FARS2, IQSEC3, CEP76, EDDM3B, NR4A3, DNAI4, USP5, MATN3,
CCR1, POLR1G, POLG, ATP11A, PMCHL1, MTHFD2L, KPNA6, SUV39H2, DSC3, RPE65, ASB4, MUC3B, CENPF, INKA2, IQCH, HS3ST3A1, SMR3A, CRYBA2, PIK3R2, GATA3, BRDT, SHC3, HAB1, IL37, HTR7,
SLC16A6, TP53BP2, CYP4F8, PLAAT2, TIMELESS, KCTD17, CPNE7, BUB1B, ORC5, CSF2RA, SLC4A8, WAS, EGLN3, RBL1, PON1, NUDT15, UQCC1, KLK14, KRT35, POLB, CCDC134, CPPED1, OLIG2, PPIL2, SAP30L,
GCM1, DMRT1, SETD6, MAGEB3, SIM1, PARD6A, TSR3, IMPDH1, RAG1, DDX43, PSD4, BID, FAF2, TOX3, OLFM4, GPR45, MTAP, ADCY10, ATOX1, ELL2, TRAC, NSDHL, FRMD8, UGT2B17, TIMM10B,
CASP5, CTNNA2, GPSM3, LYPLA2P1, ZNF688, EZH2, SLC15A2, BCL2L11, KIF22, INTS7, IL1R2, FBXO4, AURKA, AGTR1, ODAM, PHF14, ARL14, SCARB1, C1GALT1, ZNF835, TRMT44, CYP7A1, CAPN1, CLEC2D, ARRB2,
FEZF2, SIGMAR1, VNN2, GJA8, ELOA2, LTB4R, PROC, THNSL1, PEX19, CES1P1, LY6H, EHMT1, TRAF4, SLC6A11, RPS6KA6, CTNND2, DHRS11, PAPPA, NPAT, PIGB, UGT2A3, GFI1, GP1BB, SLC39A8, MORC1,
RABEP2, HIP1R, CCDC22, LTC4S, ABCG1, OTULINL, ZNF813, ZNF711, CEP152, PTPA, INSL6, SLC6A9, PKD2L1, DHX57, ELOVL6, XPO4, TOR4A, PARG, NRL, CYP24A1, PMS2P2, BCKDHA, ANKRD1, LHX1, TIGAR,
PBOV1, JPT1, CACNB4, TMBIM6, FOXL1, CHMP4A, RNF126, SLC6A2, DACH1, APOBEC3A, PSMB2, RUBCNL, C14orf93, TCN1, CLDN14, CD22, UBE2N, FLAD1, RAP1GDS1, VPS16, TPI1, ZNF334, STAR, SPATA1, MAGEB2,
B4GALT7, CASR, CASP1, MADD, PROP1, MPL, FKBP6, ITCH, MAZ, GALNT3, KCNMB2, ANO2, TRPV6, ENTPD5, RPA3, HCCS, DDX3Y, PATZ1, MYCBP, CYP2B7P, SMC2, CNTNAP3B, ADAMTSL2, C3orf52, ACSM1,
MAPK8IP2, MOSPD3, ADAM28, TBX6, PNPLA2, CCDC181, GLRA3, AFTPH, CNTFR, H2BC14, SI, PIK3R4, RASAL2, AKAP6, AAMP, SIGLEC8, PRKG2, LRTM1, ACTR5, CYP2C18, PIM2, MED8, DLG4, POLR1F, TNPO3,
NAPG, MRPS18C, SFXN1, KCNV1, SIGLEC6, MAGEB4, ITGA2, CAPN10, SLC28A3, CCL17, TRIM17, CHKA, AGA, RPAIN, BATF3, NDUFA7, DLEC1, RNF31, RMI1, EIF5A, SLC1A3, ACYP1, ANKMY1, DUSP10, CD52,
PURG, HPCAL4, CPEB3, PACRG, SRD5A3, NEURL1, CCDC87, VNN1, ZNF749, RAPSN, SLITRK5, RNGTT, AP4S1, WDHD1, HMGXB3, OPCML, KRT34, GFRA1, UBL5, ZNF674, CD8B, LSM3, THAP3, USP53, PARL,
SLC50A1, MIR622, DAPK2, PRLH, TTC9, SLC25A40, IREB2, KIF18A, ATOSB, PTPRH, ST14, EIF1AY, ULBP1, MYH2, ALDOB, MXD3, CD1D, KLRA1P, SHBG, PTPN7, LOC1720, MAP6D1, LMNB1, LAMTOR5, IGFALS,
POLR3G, GJC1, ITGAL, BAGE, RHBDL1, TMC5, TBX1, ST20, TAF7L, FKBP14, KERA, FBXL6, MAP2K3, ADCYAP1R1, FAAH, EPHA7, TAF1B, PDIA2, DGKA, SUPT4H1, IGKV4-1, PP14571, CNIH3, CCDC70, ASMT,
DMAC2L, NRP2, MTERF1, GABRB3, MAP1LC3C, ALPL, HDAC11, RPE, PIK3CG, EPHB2, RRP1, SIRT5, PMAIP1, CT62, CELA2A, LILRA1, TIPIN, PLA2G12A, SEC14L5, ABCC2, CCNF, SPAG1, DAZL, STEEP1, HES2,
CBFA2T3, TFAP2B, DTL, MGAT4C, SLC25A31, CAMKV, H4C13, HCRTR2, SDHAF1, FDXR, DIAPH1, NOL6, VCX2, NLRP2, NT5M, L3MBTL1, TCL6, RRN3P1, DSCAM, AKR1D1, RAP1GAP2, POU4F1, SYK, PILRA, TMEM255A

Gene list: Uterus
An organ of the female mammal for containing and usually for nourishing the young during development previous to birth. (BRENDA Tissue and Enzyme Source Ontology, BTO_0001424)
